GO term: negative regulation of phospholipid transport
Species: Mus musculus
Database: Gene Ontology annotations
Description: Any process that stops, prevents or reduces the frequency, rate or extent of phospholipid transport.
Identifier: GO:2001139
Parent terms: is a negative regulation of lipid transport; is a regulation of phospholipid transport
Regulates: negatively regulates phospholipid transport
Child terms with annotated genes: negative regulation of phospholipid efflux (1)
Aspect: biological process
Evidence codes: ISO sequence orthology

Genes annotated directly (1):
- Rpl36 (ribosomal protein L36): involved in, ISO

Further genes annotated to more specific terms (1):
Apoe
